Organism: Homo sapiens
Source: DGIdb

Targets (15):
- CLK4 (CDC like kinase 4): DTC
- APEX1 (apurinic/apyrimidinic endodeoxyribonuclease 1): DTC
- NFE2L2 (NFE2 like bZIP transcription factor 2): DTC
- DYRK1A (dual specificity tyrosine phosphorylation regulated kinase 1A): inhibitor; DTC, GuideToPharmacology, TTD
- DYRK2 (dual specificity tyrosine phosphorylation regulated kinase 2): DTC, TTD
- CYP3A4 (cytochrome P450 family 3 subfamily A member 4): DTC
- CLK3 (CDC like kinase 3): DTC
- CLK1 (CDC like kinase 1): DTC
- DYRK1B (dual specificity tyrosine phosphorylation regulated kinase 1B): inhibitor; DTC, GuideToPharmacology
- CYP1A2 (cytochrome P450 family 1 subfamily A member 2): DTC
- CLK2 (CDC like kinase 2): DTC
- DYRK3 (dual specificity tyrosine phosphorylation regulated kinase 3): TTD
- HSD17B10 (hydroxysteroid 17-beta dehydrogenase 10): DTC
- MAOA (monoamine oxidase A): TTD
- ALDH1A1 (aldehyde dehydrogenase 1 family member A1): DTC

Compound: HARMINE
